GO term: positive regulation of receptor internalization
Species: Drosophila melanogaster
Database: Gene Ontology annotations
Description: Any process that activates or increases the frequency, rate or extent of receptor internalization.
Identifier: GO:0002092
Synonyms: up regulation of receptor internalization; up-regulation of receptor internalization; upregulation of receptor internalization
Parent terms: is a regulation of receptor internalization; is a positive regulation of receptor-mediated endocytosis
Regulates: positively regulates receptor internalization
Aspect: biological process
Evidence codes: IBA biological aspect of ancestor; IGI genetic interaction; IMP mutant phenotype

Genes annotated directly (5):
- spartin (spartin): involved in, IGI with wit PMID:23439121
- Graf (GTPase regulator associated with FAK): involved in, IMP PMID:28993397
- PICK1 (Protein interacting with C kinase 1): involved in, IBA
- Nedd4 (Nedd4): involved in, IMP PMID:15620649
- comm (commissureless): involved in, IMP PMID:12165468
